amelogenesis imperfecta type 1J
Drosophila melanogaster, Alliance of Genome Resources disease annotations

An amelogenesis imperfecta that has material basis in homozygous mutation in the ACPT on chromosome 19q13.

Identifier: DOID:0080953
Synonyms: ACP4-RELATED CONDITION; AI1J; Amelogenesis Imperfecta Type IJ
Parent terms: is a autosomal recessive disease; is a amelogenesis imperfecta
Evidence codes: IEA electronic annotation

Associated genes (5):
- Acph-1 (Acid phosphatase 1): implicated via orthology, IEA based on ACP4 (Hsa)
- CG6656 (uncharacterized protein): implicated via orthology, IEA based on ACP4 (Hsa)
- CG9449 (uncharacterized protein): implicated via orthology, IEA based on ACP4 (Hsa)
- CG9451 (uncharacterized protein): implicated via orthology, IEA based on ACP4 (Hsa)
- CG9452 (uncharacterized protein): implicated via orthology, IEA based on ACP4 (Hsa)
